Organism: Mus musculus
Source: miEAA, miRWalk GO mature

microRNAs (16):
mmu-let-7b-5p, mmu-miR-541-5p, mmu-miR-155-5p, mmu-miR-340-5p, mmu-miR-9-5p, mmu-miR-26a-5p, mmu-miR-17-5p, mmu-miR-15a-5p, mmu-miR-34b-5p, mmu-miR-31-5p, mmu-miR-30e-5p, mmu-miR-324-3p, mmu-miR-150-5p, mmu-miR-16-5p, mmu-miR-181a-5p, mmu-miR-297a-5p

microRNA set: GO0061098 positive regulation of protein tyrosine kinase activity
